Organism: Gallus gallus
Source: miEAA, miRBase Cluster precursor

microRNAs (2):
gga-mir-1794, gga-mir-6703

microRNA set: chr10 2448422 2481069
